Pathway: Methylmalonic Aciduria
Species: Mus musculus
Database: SMPDB, Enrichment Map gene sets
Identifier: SMP0000200
Note: members projected from human orthologs

Genes (28):
Abat, Acaa2, Acad8, Acadm, Acads, Acadsb, Acat1, Aldh2, Aldh6a1, Aox1, Auh, Bcat1, Bckdha, Bckdhb, Dbt, Dld, Echs1, Hibadh, Hibch, Hmgcl, Hmgcs2, Hsd17b10, Ivd, Mccc1, Mccc2,
Oxct1, Pcca, Pccb
